Organism: Danio rerio
Source: Gene Ontology annotations
Aspect: biological process
Evidence codes: IBA biological aspect of ancestor; IEA electronic annotation; ISS sequence or structural similarity

Genes annotated directly (8):
- sprtn (SprT-like N-terminal domain): involved in, ISS
- ihhb (Indian hedgehog signaling molecule b): involved in, IEA; ISS
- shhb (sonic hedgehog signaling molecule b): involved in, IEA; ISS
- pisd (phosphatidylserine decarboxylase): involved in, IEA
- shha (sonic hedgehog signaling molecule a): involved in, IEA; ISS
- myrf (myelin regulatory factor): involved in, IEA; IBA
- myrfl (myelin regulatory factor like): involved in, IEA; IBA
- oma1 (OMA1 zinc metallopeptidase): involved in, ISS

GO term: protein autoprocessing
Processing which a protein carries out itself. This involves actions such as the autolytic removal of residues to generate the mature form of the protein.
Identifier: GO:0016540
Parent terms: is a protein processing
